Organism: Canis lupus familiaris
Source: Gene Ontology annotations
Aspect: cellular component
Evidence codes: EXP inferred from experiment; IBA biological aspect of ancestor; IEA electronic annotation; ISS sequence or structural similarity

Genes annotated directly (7):
- SNX18 (sorting nexin 18): is active in, IEA
- RAB10 (RAB10, member RAS oncogene family): located in, EXP PMID:17132146; IEA
- RAB8A (RAB8A, member RAS oncogene family): located in, ISS; IEA
- RAB11A (RAB11A, member RAS oncogene family): located in, ISS; IEA
- ABCB11 (ATP binding cassette subfamily B member 11): located in, ISS; IEA
- CFTR (CF transmembrane conductance regulator): located in, IEA; ISS
- RAB12 (RAB12, member RAS oncogene family): located in, IEA; ISS

Genes annotated directly: located in, IEA (49):
- SYT5 (synaptotagmin 5)
- NTRK1 (neurotrophic receptor tyrosine kinase 1)
- SLC9A9 (solute carrier family 9 member A9)
- SLC9A7 (solute carrier family 9 member A7)
- RAP2B (RAP2B, member of RAS oncogene family)
- RAB11FIP5 (RAB11 family interacting protein 5)
- ABHD17C (abhydrolase domain containing 17C, depalmitoylase)
- STX12 (syntaxin 12)
- PDLIM4 (PDZ and LIM domain 4)
- SLC30A10 (solute carrier family 30 member 10)
- ATP11C (ATPase phospholipid transporting 11C)
- NSG1 (neuronal vesicle trafficking associated 1)
- SCAMP4 (secretory carrier membrane protein 4)
- SLC39A4 (solute carrier family 39 member 4)
- SLC31A1 (solute carrier family 31 member 1)
- SORCS2 (sortilin related VPS10 domain containing receptor 2)
- EHD2 (EH domain containing 2)
- ATP13A3 (ATPase 13A3)
- SLC9A5 (solute carrier family 9 member A5)
- ATP11B (ATPase phospholipid transporting 11B (putative))
- SLC26A7 (solute carrier family 26 member 7)
- LAMP5 (lysosomal associated membrane protein family member 5)
- WIPI1 (WD repeat domain, phosphoinositide interacting 1)
- SLC1A1 (solute carrier family 1 member 1)
- RAP2C (RAP2C, member of RAS oncogene family)
- SLC9A6 (solute carrier family 9 member A6)
- ZFYVE27 (zinc finger FYVE-type containing 27)
- ACAP1 (ArfGAP with coiled-coil, ankyrin repeat and PH domains 1)
- TPCN1 (two pore segment channel 1)
- WASHC1 (WASH complex subunit 1)
- NDRG1 (N-myc downstream regulated 1)
- RAB17 (RAB17, member RAS oncogene family)
- INPP4A (inositol polyphosphate-4-phosphatase type I A)
- RAB11B (RAB11B, member RAS oncogene family)
- ABHD17B (abhydrolase domain containing 17B, depalmitoylase)
- STX11 (syntaxin 11)
- NEU3 (neuraminidase 3)
- PACSIN2 (protein kinase C and casein kinase substrate in neurons 2)
- SORL1 (sortilin related receptor 1)
- RAP2A (RAP2A, member of RAS oncogene family)
- RAB13 (RAB13, member RAS oncogene family)
- RAB11FIP2 (RAB11 family interacting protein 2)
- CLIP3 (CAP-Gly domain containing linker protein 3)
- LOC100686869 (ras-related protein Rab-13-like)
- VTI1B (vesicle transport through interaction with t-SNAREs 1B)
- SLC36A2 (solute carrier family 36 member 2)
- ATG9A (autophagy related 9A)
- MICALL1 (MICAL like 1)
- SLC9A3 (solute carrier family 9 member A3)

Genes annotated directly: is active in, IBA | located in, IEA (10):
EHD1 RAB11FIP3 EHD3 SCAMP1 LOC102152274 SCAMP3 SCAMP2 RAB11FIP4 EHD4 SCAMP5

GO term: recycling endosome membrane
The lipid bilayer surrounding a recycling endosome.
Identifier: GO:0055038
Parent terms: is a endosome membrane; part of recycling endosome
